Disease: X-linked thrombophilia due to factor IX defect
Species: Danio rerio
Database: Alliance of Genome Resources disease annotations
Description: A thrombophilia characterized by normal levels of F9 antigen, but very high levels of F9 activity that has material basis in hemizygous gain of function mutation in F9 on chromosome Xq27.1.
Identifier: DOID:0111899
Synonyms: THPH8; THROMBOPHILIA, X-LINKED, DUE TO FACTOR 9 DEFECT
Parent terms: is a X-linked monogenic disease; is a thrombophilia
Evidence codes: IEA electronic annotation

Associated genes (2):
- f9b (coagulation factor IXb): implicated via orthology, IEA based on F9 (Hsa)
- f9a (coagulation factor IXa): implicated via orthology, IEA based on F9 (Hsa)
